Organism: Homo sapiens
Source: Harmonizome dataset PFOCR Pathway Figure Associations 2024
Set type: pathway
Association: protein-pathway associations extracted from figures in published literature
Measurement: association by literature curation

Genes (8):
- TAB3 (TGF-beta activated kinase 1 (MAP3K7) binding protein 3)
- LTA (lymphotoxin alpha)
- NLRP3 (NLR family pyrin domain containing 3)
- TRAF6 (TNF receptor associated factor 6)
- IL1B (interleukin 1 beta)
- TAB2 (TGF-beta activated kinase 1 (MAP3K7) binding protein 2)
- MTOR (mechanistic target of rapamycin kinase)
- MYD88 (MYD88 innate immune signal transduction adaptor)

Set: PMC10030580__F2
Macrophages in aseptic loosening: Characteristics, functions, and mechanisms (Pathway Figure Optical Character Recognition, )
Study: PMC10030580
Link: https://pfocr.wikipathways.org/figures/PMC10030580__F2.html
